Multiple Congenital Anomalies/Dysmorphic Syndrome-Intellectual Disability
Rattus norvegicus, Rat Genome Database disease ontology annotations

Identifier: DOID:9005747
Parent terms: is a intellectual disability; is a Multiple Abnormalities
Evidence codes: ISO sequence orthology

Genes annotated directly (1):
- Auts2 (activator of transcription and developmental regulator AUTS2): ISO from ClinVar PMID:23332918
